Organism: Drosophila melanogaster
Source: FlyEnrichr library GO Biological Process GeneRIF Predicted zscore
Set type: genes predicted for the term from their co-expression with genes already linked to it

Genes (90):
- rols (rolling pebbles)
- m (miniature)
- klar (klarsicht)
- pk (prickle)
- grh (grainy head)
- ken (ken and barbie)
- Dll (Distal-less)
- ds (dachsous)
- Inx3 (Innexin 3)
- Egfr (Epidermal growth factor receptor)
- Tollo (tollo)
- sn (singed)
- ft (fat)
- vari (varicose)
- sd (scalloped)
- Dredd (Death related ced-3/Nedd2-like caspase)
- qsm (quasimodo)
- ara (araucan)
- tnc (tenectin)
- ttk (tramtrack)
- Dlish (Dachs ligand with SH3s)
- ihog (interference hedgehog)
- br (broad)
- gukh (GUK-holder)
- Nrx-IV (Neurexin IV)
- Gfat1 (Glutamine:fructose-6-phosphate aminotransferase 1)
- B-H1 (BarH1)
- Eogt (EGF-domain O-GlcNAc transferase)
- rt (rotated abdomen)
- tyn (trynity)
- kkv (krotzkopf verkehrt)
- knk (knickkopf)
- ss (spineless)
- fz2 (frizzled 2)
- Nep2 (Neprilysin 2)
- Inx2 (Innexin 2)
- sinu (sinuous)
- ck (crinkled)
- Edg84A (Ecdysone-dependent gene 84A)
- eyg (eyegone)
- hbs (hibris)
- ec (echinus)
- dlp (dally-like)
- Sema2b (Semaphorin 2b)
- Zip89B (Zinc/iron regulated transporter-related protein 89B)
- mthl5 (methuselah-like 5)
- sano (serrano)
- wg (wingless)
- shg (shotgun)
- Cirl (Calcium-independent receptor for alpha-latrotoxin)
- uif (uninflatable)
- shf (shifted)
- hh (hedgehog)
- tkv (thickveins)
- sas (stranded at second)
- Ptp10D (Protein tyrosine phosphatase 10D)
- Duox (Dual oxidase)
- Nrg (Neuroglian)
- drl (derailed)
- CBP (sarcoplasmic calcium-binding protein)
- H15 (H15)
- N (Notch)
- exp (expansion)
- 18w (18 wheeler)
- dx (deltex)
- Osi21 (Osiris 21)
- mth (methuselah)
- Wnt5 (Wnt oncogene analog 5)
- Ser (Serrate)
- fw (furrowed)
- wus (wurst)
- Gli (Gliotactin)
- spz3 (spatzle 3)
- esn (espinas)
- Cad96Ca (Cadherin 96Ca)
- Cad99C (Cadherin 99C)
- fng (fringe)
- ci (cubitus interruptus)
- serp (serpentine)
- obst-A (obstructor-A)
- ed (echinoid)
- sdk (sidekick)
- Ance (Angiotensin converting enzyme)
- ogre (optic ganglion reduced)
- Fas3 (Fasciclin 3)
- Src42A (Src oncogene at 42A)
- bowl (brother of odd with entrails limited)
- fj (four-jointed)
- Act5C (Actin 5C)
- mew (multiple edematous wings)

Set: cuticle chitin catabolic process (GO:0006036)
